negative regulation of vitamin D receptor signaling pathway
Rattus norvegicus, Gene Ontology annotations

Any process that stops, prevents, or reduces the frequency, rate or extent of the vitamin D receptor signaling pathway activity.

Identifier: GO:0070563
Synonyms: down regulation of vitamin D receptor signaling pathway; down-regulation of vitamin D receptor signaling pathway; downregulation of vitamin D receptor signaling pathway; negative regulation of VDR signaling pathway; negative regulation of VDR signalling pathway; negative regulation vitamin D receptor signalling pathway
Parent terms: is a regulation of vitamin D receptor signaling pathway; is a negative regulation of intracellular signal transduction
Regulates: negatively regulates vitamin D receptor signaling pathway
Aspect: biological process
Evidence codes: IBA biological aspect of ancestor; IEA electronic annotation; ISO sequence orthology

Genes annotated directly (2):
- Snai2 (snail family transcriptional repressor 2): involved in, ISO
- Kank2 (KN motif and ankyrin repeat domains 2): involved in, IBA; IEA; ISO
